Organism: Homo sapiens
Source: KEA3, STRING.bind library
Content: physical partners from STRING

Interacting proteins (62):
A1BG-AS1, ADAM10, ADAM19, AP2S1, ARHGEF15, BIRC6, BLK, CASK, CDC42, CDK5, CHN1, CTTN, DLG5, EFNA1, EFNA2, EFNA3, EFNA4, EFNA5, EFNB1, EFNB2, EFNB3, EPHA1, EPHA2, EPHA3, EPHA5,
EPHA6, EPHA7, EPHB4, FGFR1, FGR, FYN, GRAP, GRAP2, GRAPL, GRB2, GRIA1, GRID2IP, GRIN1, HCK, IGDCC3, JAK2, LCK, LNX1, LYN, MAGI3, NGEF, NUMB, NUMBL, PAK1, PAK2,
PAK3, PATJ, PDZD2, RAC1, RAC2, RAC3, RIN1, SGK3, SRC, VAV2, VAV3, YES1

Kinase: EPHA4 (EPH receptor A4)
